Curated Gene Ontology annotations of one organism
Evidence codes: ISS sequence or structural similarity

NADH dehydrogenase (ubiquinone) activity (molecular function, GO:0008137)
- MT-ND4L (NADH-ubiquinone oxidoreductase chain 4L): enables, ISS

mitochondrial inner membrane (cellular component, GO:0005743)
- MT-ND4L: located in, ISS
- MT-CYB (Cytochrome b): located in, ISS

respiratory chain complex I (cellular component, GO:0045271)
- MT-ND4L: part of, ISS

Organism: Monodon monoceros
